# PMC10273900-pat-0090-0166-s01.pdf-2-TP53 TP53

Organism: Homo sapiens
Source: Enrichr library Rummagene transcription factors
Set type: gene sets mined from supplementary tables of open-access papers
Resource: https://rummagene.com/

Genes (10):
BRAF, DDR2, FBXW7, FGFR1, FGFR3, KRAS, MAP2K1, PIK3CA, SMAD4, TP53

Study: PMC10273900
